Osteolysis involving bones of the feet
Homo sapiens, Human Phenotype Ontology gene annotations

Identifier: HP:0009134
Parent terms: is a Abnormal foot morphology; is a Osteolysis involving bones of the lower limbs
Child terms with annotated genes: Metatarsal osteolysis (2); Osteolysis involving tarsal bones (3); Osteolytic defects of the phalanges of the toes (9)

Genes with this phenotype in their diseases (1):
- ASAH1 (N-acylsphingosine amidohydrolase 1): Farber lipogranulomatosis (OMIM:228000, 1/1)

Further genes annotated to more specific terms (12):
- COL3A1 (collagen type III alpha 1 chain)
- LMNA (lamin A/C)
- NOTCH2 (notch receptor 2)
- KIF1A (kinesin family member 1A)
- MAFB (MAF bZIP transcription factor B)
- RETREG1 (reticulophagy regulator 1)
- ZMPSTE24 (zinc metallopeptidase STE24)
- SCN9A (sodium voltage-gated channel alpha subunit 9)
- MMP2 (matrix metallopeptidase 2)
- WNK1 (WNK lysine deficient protein kinase 1)
- MMP14 (matrix metallopeptidase 14)
- CTSC (cathepsin C)
